# autosomal dominant nonsyndromic deafness 34

Organism: Drosophila melanogaster
Source: Alliance of Genome Resources disease annotations
Evidence codes: IEA electronic annotation

An autosomal dominant nonsyndromic deafness that has material basis in heterozygous mutation in the NLRP3 gene on chromosome 1q44.

Associated genes (1):
- CG8197 (uncharacterized protein): implicated via orthology, IEA based on NLRP3 (Hsa)

Identifier: DOID:0080270
Synonyms: autosomal dominant deafness 34 with or without inflammation; DFNA34
Parent terms: is a autosomal dominant nonsyndromic deafness
